Structure: Y neuron Y1
Species: Drosophila melanogaster
Database: Alliance of Genome Resources curated wild-type expression
Description: Wide-field Y neuron with a wide, unstratified arborization field in all layers of the lobula plate, a wide, thin, terminal arborization domain in lobula layer 5 and a small terminal arborization domain in medulla layer M8 (Morante and Desplan, 2008; Fischbach and Dittrich, 1989). It is a glutamatergic neuron (Raghu and Borst, 2011).
Identifier: FBbt:00003912
Synonyms: Y1; Y13
Parent terms: is a Y neuron; is a adult glutamatergic neuron; is a optic lobe wide-field columnar neuron

Genes expressed here (2):
- ap (apterous): (adult stage, in situ reporter) PMID:18403201
- VGlut (Vesicular glutamate transporter): (adult stage, in situ reporter) PMID:21573163
